Heg1
Mus musculus, miEAA, NPInter mature

microRNAs (22):
- mmu-miR-101a-3p
- mmu-miR-128-3p
- mmu-miR-17-3p
- mmu-miR-193a-3p
- mmu-miR-193b-3p
- mmu-miR-1960
- mmu-miR-20b-3p
- mmu-miR-223-3p
- mmu-miR-27a-3p
- mmu-miR-27b-3p
- mmu-miR-324-3p
- mmu-miR-345-3p
- mmu-miR-466f
- mmu-miR-466f-3p
- mmu-miR-592-5p
- mmu-miR-599
- mmu-miR-6539
- mmu-miR-669a-5p
- mmu-miR-669l-5p
- mmu-miR-680
- mmu-miR-718
- mmu-miR-802-5p
